Organism: Homo sapiens
Source: ChEA3 tissue library, osteoblast
Content: genes co-expressed with the factor in samples of this tissue

Co-expressed genes (300):
ERCC6L2, ZNF407, RLIM, TMX2P1, KDM5A, BIRC6, KLHL11, PPP6R3, MGA, USP9X, PTPN14, ZNF805, RNF169, ZNF484, ATL3, LMTK2, RP11-1264N5.1, GAPVD1, ALMS1, ZBED6, RO60, RICTOR, CEP350, AC092881.1, MIB1,
POMK, ZNF782, ATG2B, HERC1, CCDC7, PCDHGB9P, HAPSTR1, MED13, UBR5, TMED8, SLC4A7, ASAH2B, RIF1, SETX, POU2F1, RBM15, KIAA0825, GDAP2, N4BP2, USP22, SLC39A9, USP24, ATAD2B, ERBIN, PAFAH1B2,
AC000367.1, WDR7, FOXN2, NBAS, STXBP5, LCOR, INO80D, ZNF652, SLC30A7, ZNF236, TULP4, GAN, FOXP1, ZXDA, SLC16A7, TMEM33, TET2, NRIP1, ADGB, SMG1P1, USP34, RALGAPA1P1, SMG1P3, MYO9A, DENND4C,
ZNF644, DENND1B, ZBTB41, RANBP2, RP11-484L7.2, VPS13D, HECTD1, BRWD1, DSE, TECRL, MTMR4, ANKRD36C, GCSAML, ZYG11B, MSL2, SATB2, ZNF490, ECPAS, SHPRH, OR7E2P, PSMD10P1, KLHL8, DMXL2, TATDN2P2, KRT18P60,
OR7E13P, HLA-DPB2, HNRNPA1P68, CSNK1A1, GUSBP9, MARK2P8, RP11-124L9.1, ZNF460, RP11-272L13.2, GPR22, FAM204CP, TRIP12, TAOK1, REST, BLID, OPA1, CFL1P3, TDRD3, ZNF221, WASHC4, SNRPGP18, BLTP1, B3GAT1, FAM151B, LRBA,
KRT8P44, ZBTB24, RP11-8L18.3, ILF2P1, RPL18P10, HSPD1P11, KMT2C, VNN3P, RTL1, KCNJ13, TAS2R9, NDUFA9P1, NOTCH2, VCPIP1, LNPEP, RP11-272L13.4, ZBTB20, DMXL1, TAS2R31, RP11-410C4.2, HLA-Z, RP11-666A8.11, ANKRD36, RIMKLBP2, VPS13C,
RP4-777G9.1, PDS5A, PHB1P2, CSNK1G1, HIPK3, CAND1, ELOBP4, UHRF2P1, SHOC1, RP13-461N9.2, RP11-5N19.3, LINGO3, RBM12, ARFGEF2, RAB37, UBE4A, TIGD1, HSBP1P1, ZNF148, SBNO1, TRIM33, H2AC20, ARID2, RP11-792A8.3, H4C4,
AL109923.1, CATSPERT, CTD-2008O4.1, AC016549.1, TRAJ5, CCDC171, RP11-453N18.1, RP11-307N16.6, CHD1, FRS2, SMG1P4, UBR1, RP11-277I20.2, AC074375.1, ZNF845, RPL17P17, LINS1, RP11-142L1.3, H4C2, USP32, BMS1P7, RP3-453I5.2, RP11-454F8.2, RP11-81B10.2, AC004076.9,
STON2, TBL1XR1, ARMCX5, RPL36AP48, RPS16P5, APOBEC4, RP11-397P13.6, PCNAP1, GGNBP1, AP004290.1, DAOA, SUMO2P14, TAS2R30, MAPK9, CHCHD4P5, ZNF398, VPS26BP1, MRPL37P1, HDLBP, RP11-71C5.2, COP1, RP1-102G20.4, RP11-176H8.1, RGPD8, RC3H1,
IPO8P1, LIFR, INSIG1, RP11-170N16.2, KRT18P31, RP11-3K24.3, CTD-2547E10.6, RP11-144O23.22, TRIO, RP11-329J18.4, NFU1P2, RP11-201O14.1, RP11-613M10.8, NUFIP2, CTC-527H23.1, LDHAL6B, COX6CP15, MACF1, TRAPPC2P2, RP11-351O1.4, RPL9P16, FNIP1, AC005086.3, ZZZ3, LRRC58,
DPY19L1P2, CACUL1, H4C5, GPATCH2, TTC34, TMEM14EP, SLC25A47P1, USF3, CEP85L, PIK3C2A, AC007327.6, UTRN, CTB-159G17.4, ARHGAP12, APLF, SNX2P2, RP11-274B21.1, RP11-208G20.3, RP11-2J18.1, AC004945.1, ZFX, ZC3H11A, RP11-532F6.2, ZMYM4, H2AC15,
PRR13P1, RBM12B, KRT8P46, RP11-21M7.2, RBMS3, EIF1AD, ZSCAN20, MTRNR2L10, DYNC2H1, TRAPPC8, RPS3AP42, ARFGEF1, AP000857.2, BMS1P22, CCDC144CP, OR52D1, RP11-525G12.1, RLF, SKIC3, H2AC21, LARP4P, DDX6, RP11-393I2.2, RIMBP3C, MTRNR2L13

Transcription factor: ZNF587B (zinc finger protein 587B)
